Organism: Pseudomonas aeruginosa PAO1
Source: Gene Ontology annotations
Aspect: molecular function
Evidence codes: IBA biological aspect of ancestor; IEA electronic annotation

Genes annotated directly (1):
- kdsA (2-dehydro-3-deoxyphosphooctonate aldolase): enables, IEA; IBA

GO term: 3-deoxy-8-phosphooctulonate synthase activity
Catalysis of the reaction: D-arabinose 5-phosphate + H2O + phosphoenolpyruvate = 8-phospho-3-deoxy-D-manno-oct-2-ulosonate + 2 H+ + phosphate.
Identifier: GO:0008676
Synonyms: 2-dehydro-3-deoxyphosphooctonate aldolase activity
Parent terms: is a transferase activity, transferring alkyl or aryl (other than methyl) groups
